Organism: Homo sapiens
Source: Gene Ontology annotations
Aspect: molecular function
Evidence codes: IBA biological aspect of ancestor; IEA electronic annotation; TAS traceable author statement

Genes annotated directly (2):
- ADH5 (alcohol dehydrogenase 5 (class III), chi polypeptide): enables, TAS PMID:8460164; IEA; IBA
- ADH4 (alcohol dehydrogenase 4 (class II), pi polypeptide): enables, IBA

GO term: S-(hydroxymethyl)glutathione dehydrogenase [NAD(P)+] activity
Catalysis of the reaction: S-(hydroxymethyl)glutathione + NAD(P)+ = S-formylglutathione + NAD(P)H + H+.
Identifier: GO:0051903
Parent terms: is a oxidoreductase activity, acting on the CH-OH group of donors, NAD or NADP as acceptor
Child terms with annotated genes: S-(hydroxymethyl)glutathione dehydrogenase (NADP+) activity (1); S-(hydroxymethyl)glutathione dehydrogenase (NAD+) activity (1)
